establishment of mitotic spindle orientation
Mus musculus, Gene Ontology annotations

A cell cycle process that sets the alignment of mitotic spindle relative to other cellular structures.

Identifier: GO:0000132
Synonyms: establishment of spindle orientation involved in mitotic cell cycle; mitotic spindle orientation; orienting of mitotic spindle
Parent terms: is a establishment of mitotic spindle localization; is a establishment of spindle orientation
Aspect: biological process
Evidence codes: IBA biological aspect of ancestor; IEA electronic annotation; IGI genetic interaction; IMP mutant phenotype; ISO sequence orthology; ISS sequence or structural similarity

Genes annotated directly (26):
- Ankfn1 (ankyrin-repeat and fibronectin type III domain containing 1): involved in, IBA
- Arhgef2 (Rho/Rac guanine nucleotide exchange factor 2): involved in, IMP PMID:19448628
- Bccip (BRCA2 and CDKN1A interacting protein): involved in, ISO
- Cdk5rap2 (CDK5 regulatory subunit associated protein 2): involved in, IMP PMID:20460369; IBA
- Dctn1 (dynactin 1): involved in, ISS; IBA; IEA; ISO
- Dynlt1b (dynein light chain Tctex-type 1B): involved in, IMP PMID:9448628
- Fgf10 (fibroblast growth factor 10): acts upstream of or within, IGI with Spry2 (occurs in left lung rudiment epithelium) PMID:21764747; IGI with Spry2 (occurs in right lung rudiment epithelium) PMID:21764747; IGI with Spry1 (occurs in left lung rudiment epithelium) PMID:21764747; IGI with Spry1 (occurs in right lung rudiment epithelium) PMID:21764747
- Gpsm1 (G-protein signalling modulator 1 (AGS3-like, C. elegans)): involved in, IBA
- Gpsm2 (G-protein signalling modulator 2 (AGS3-like, C. elegans)): involved in, ISS; IBA; IEA; ISO
- Hdac3 (histone deacetylase 3): acts upstream of or within, ISO | involved in, IEA; ISO
- Htt (huntingtin): involved in, ISO; IEA
- Inppl1 (inositol polyphosphate phosphatase-like 1): involved in, ISS
- Mad2l1 (MAD2 mitotic arrest deficient-like 1): involved in, ISO
- Mcph1 (microcephaly, primary autosomal recessive 1): acts upstream of or within, IMP (occurs in neural stem cell; occurs in cerebral cortex) PMID:21947081
- Nde1 (nudE neurodevelopment protein 1): involved in, IBA; IEA; ISO
- Ndel1 (nudE neurodevelopment protein 1 like 1): involved in, IBA
- Nsfl1c (NSFL1 (p97) cofactor (p47)): involved in, IBA; ISO
- Numa1 (nuclear mitotic apparatus protein 1): involved in, IMP PMID:26765568; ISS; IBA; IEA; 1 more
- Pax6 (paired box 6): acts upstream of or within, IMP (occurs in cerebral cortex) PMID:22031545
- Pkhd1 (polycystic kidney and hepatic disease 1): involved in, IMP PMID:19959710
- Plk1 (polo like kinase 1): involved in, ISO
- Sapcd2 (suppressor APC domain containing 2): involved in, IMP PMID:26766442
- Spdl1 (spindle apparatus coiled-coil protein 1): involved in, ISS; IBA; IEA; ISO
- Spry1 (sprouty RTK signaling antagonist 1): acts upstream of or within, IGI with Fgf10 (occurs in left lung rudiment epithelium) PMID:21764747; IGI with Fgf10 (occurs in right lung rudiment epithelium) PMID:21764747; IGI with Spry2 (occurs in left lung rudiment epithelium) PMID:21764747; IGI with Spry2 (occurs in right lung rudiment epithelium) PMID:21764747
- Spry2 (sprouty RTK signaling antagonist 2): acts upstream of or within, IGI with Fgf10 (occurs in left lung rudiment epithelium) PMID:21764747; IGI with Fgf10 (occurs in right lung rudiment epithelium) PMID:21764747; IGI with Spry1 (occurs in left lung rudiment epithelium) PMID:21764747; IGI with Spry1 (occurs in right lung rudiment epithelium) PMID:21764747
- Ubxn2b (UBX domain protein 2B): involved in, IBA; IEA; ISO

Genes annotated directly: involved in, IEA; ISO (7):
- Cenpa (centromere protein A)
- Gja1 (gap junction protein, alpha 1)
- Itgb1 (integrin beta 1 (fibronectin receptor beta))
- Misp (mitotic spindle positioning)
- Ndc80 (NDC80 kinetochore complex component)
- Pafah1b1 (platelet-activating factor acetylhydrolase, isoform 1b, subunit 1)
- Zw10 (zw10 kinetochore protein)

Genes annotated directly: involved in, ISS; IEA; ISO (4):
Ccdc66, Enkd1, Kat5, Mapre1
